Organism: Homo sapiens
Source: Harmonizome dataset CCLE Cell Line Proteomics
Set type: cell line
Association: gene-cell line associations by differential expression of genes across cell lines
Measurement: protein expression by mass spectrometry

Genes (304):
DHDDS, COPS7B, KLRG2, CEP170, RAB15, PROM2, DENND6A, TRAF3IP2, MPRIP, GPAT4, THBS3, KDM6B, SNAP91, EPN2, AKR1B15, XTBD1, IRAG2, MYBL2, JADE1, OGT, ZDHHC3, NACC1, NHSL1, DMAP1, FBXL15,
C10orf88, RPP25L, PIP4P2, NSL1, DSTYK, POLR2C, PET117, POGLUT2, JUN, CDCA3, G6PD, PRMT3, TMX1, PPM1L, THAP12, ATE1, PRKAB2, FGFR1, TMEM167B, STRN3, DCAF7, RAB12, GCFC2, TMEM109, FLT4,
RIC1, TPD52L2, NOVA2, TRAPPC1, HDAC2, VLDLR, DDX10, MAX, EGFR, TRIM72, DYNC1I1, MRC2, TAGLN2, MATR3, LY6D, ACAP3, N4BP2, COMMD10, NUDT6, DYNC2I2, SPRR3, KIF13B, SRPK1, ADGRA3, IGFBP3,
CRYBG3, KIF21B, RRP12, RFX7, SRP9, IDE, MYEF2, RBM25, SERPINB8, YBX1, HACD2, UTP14A, FERMT2, CTNNA1, LRMDA, DDR2, STX5, PGD, IFT22, RABL3, WDR12, CNN3, UTP6, IQGAP3, WDFY3,
KRT19, IRF3, CIRBP, GRHL1, CMBL, PNMA5, CUL1, CHSY1, MTRR, FAM221A, IFT122, ACADM, FDPS, RAB3C, ATM, TRMT2B, UBE2J1, ALDH1A1, HMGA2, SCAF4, MRPS17, MAP4K4, DPP3, PLXND1, RPS6KA6,
TRPC1, PBX2P1, RUFY1, COL7A1, CLN6, GALNT1, RUFY3, PPAT, COX6B1, ACTR5, PBXIP1, TLR9, MICOS10, TCEAL3, CFI, EPC1, KANK4, POLR1H, ATP5PO, KYAT3, RNPS1, SMIM12, PRPF39, TMX4, COA6,
PTPN23, PRRT3, FKBP5, PSMB6, PRPF18, UQCC3, ST3GAL1, SLC39A8, MINK1, MEST, CPLX1, NEO1, LDHD, PPP1R9A, GNPAT, CPM, APOL1, THOC2, MIER1, SYNCRIP, ANAPC5, SARM1, CSPP1, EXO1, SUMF1,
MTCO2P12, GGNBP2, FAM3C, AIF1L, BICRA, FADS1, PYROXD1, BZW1, ARL1, NCOA5, B4GALT1, AIP, STRIP2, OSBP2, MPP1, SCCPDH, RAB11B, CENPE, SRP54, RAP2B, SH2D2A, CLASP1, GOLGA2, TPX2, SAMD4A,
SS18L1, PPP1R11, DDX23, LIMD2, YME1L1, PLBD2, RYR1, PTPN14, RAI14, CASP9, CLPX, PCBP3, WASHC5, CLGN, NUDT4, CENPH, ARHGAP39, ZFR, EVI5, ASNSD1, MRPL28, PRPF40A, ENDOG, URM1, WDR48,
LMO7, SLC30A9, TNRC6B, MCCC1, CABIN1, ZC3HAV1, COL4A2, ARHGAP29, QPCTL, PDHX, MTA2, EPHA6, NR2C2AP, NDUFA7, GSR, ARFGEF2, TMPO, OGA, HLA-A, SMURF1, NSRP1, HLTF, RAC2, TMEM231, MMP2,
GPD2, RO60, A1CF, TRAK2, RMDN2, C2CD2, TSPAN31, HNRNPAB, LTBP4, MMP14, CD109, RHOD, UBE2E1, NIBAN1, RSF1, ANXA6, SMIM20, PAG1, MAPK8IP3, IDUA, UBLCP1, ALDH9A1, TTC17, JPH2, MITD1,
IPO11, CLDN3, LZTS3, ANP32B, SP4, QTRT2, GSTCD, AAR2, HCFC1, DCTN2, DST, FILIP1, CUL7, SLC15A4, VAPA, ZNF771, EXOSC4, MMUT, DAXX, TBCE, TUBB6, HELZ2, TCF7L2, ARL13B, AQP3,
DLG5, PTPN13, SPAG5, RBM18

Gene list: KATOIII_STOMACH
Signet Ring Cell Carcinoma of the Stomach cell line (Cancer Cell Line Encyclopedia)
Link: https://depmap.org/portal/cell_line/KATOIII_STOMACH
